Organism: Macaca mulatta
Source: Gene Ontology annotations
Aspect: biological process
Evidence codes: IBA biological aspect of ancestor; IEA electronic annotation

Genes annotated directly (3):
- RHNO1 (RAD9-HUS1-RAD1 interacting nuclear orphan 1): involved in, IBA; IEA
- ZGRF1 (zinc finger GRF-type containing 1): involved in, IEA
- HROB (homologous recombination factor with OB-fold): involved in, IEA

Further genes annotated to more specific terms (101):
A0A5F7ZUD2, ANKLE1, AP5S1, AP5Z1, ASTE1, ATM, AUNIP, BLM, BRCA1, BRCA2, BRD9, CDC45, CDC7, CHD4, EPC1, ERCC4, EXD2, F6WB02, F7AVA3, F7DM39, FAN1, FANCB, FANCM, FBH1, GEN1,
GINS2, GINS4, HELLS, HELQ, HTATSF1, INIP, INO80, INTS3, KAT5, LOC100427418, MBTD1, MCM2, MCM3, MCM4, MCM5, MCM6, MCM7, MCM8, MCM9, MCMDC2, MEIOB, MMS22L, MRE11, MUS81, NABP1,
NABP2, NBN, NIPBL, NSMCE1, NSMCE2, NUCKS1, PALB2, POLL, POLN, PPP4C, PSMD14, RAD21, RAD21L1, RAD50, RAD51, RAD51AP1, RAD51B, RAD51C, RAD52, RAD54B, RAD54L, RBBP8, RECQL, RECQL5, REV3L,
RFWD3, RMI1, RMI2, RNF138, RNF169, RPA1, RPA2, RPA3, SAMHD1, SEM1, SFR1, SLX4, SMC5, SMC6, SPIDR, SWSAP1, TONSL, TOP3A, TOPBP1, WRN, XRCC2, XRCC3, YY1, ZFYVE26, ZMYND8,
ZSWIM7

GO term: recombinational repair
A DNA repair process that involves the exchange, reciprocal or nonreciprocal, of genetic material between the broken DNA molecule and a homologous DNA region.
Identifier: GO:0000725
Parent terms: is a DNA repair; is a DNA recombination
Child terms with annotated genes: double-strand break repair via homologous recombination (101); recombinational interstrand cross-link repair (2); mitochondrial double-strand break repair via homologous recombination (1)
